Organism: Saccharomyces cerevisiae
Source: YeastEnrichr library PPI Hubs BioGRID 2018
Set type: interaction partners of the named gene

Genes (53):
- NEW1 (New1p)
- RPS0A (40S ribosomal protein uS2 RPS0A)
- DIA2 (DNA-binding SCF ubiquitin ligase subunit DIA2)
- SAM1 (methionine adenosyltransferase SAM1)
- UBC
- TOM1 (E3 ubiquitin-protein ligase TOM1)
- CLU1 (translation initiation factor 3 subunit CLU1)
- CCT4 (chaperonin-containing T-complex subunit CCT4)
- YHR020W (proline--tRNA ligase)
- SPT10 (Spt10p)
- RPN11 (proteasome regulatory particle lid subunit RPN11)
- MMS22 (Mms22p)
- SSB2 (Hsp70 family ATPase SSB2)
- RVB1 (RuvB family ATP-dependent DNA helicase pontin)
- IST3 (U2 snRNP complex subunit IST3)
- LYS12 (homoisocitrate dehydrogenase)
- RPT5 (proteasome regulatory particle base subunit RPT5)
- PRP6 (U4/U6-U5 snRNP complex subunit PRP6)
- RPN2 (proteasome regulatory particle base subunit RPN2)
- UBP3 (mRNA-binding ubiquitin-specific protease UBP3)
- BPT1 (ATP-binding cassette bilirubin transporter BPT1)
- UBP8 (ubiquitin-specific protease UBP8)
- RPL13B (60S ribosomal protein eL13 RPL13B)
- SHE2 (She2p)
- PUF3 (mRNA-binding protein PUF3)
- UFD4 (putative ubiquitin-protein ligase UFD4)
- YJU2 (mRNA splicing protein YJU2)
- DHH1 (DExD/H-box ATP-dependent RNA helicase DHH1)
- SGF73 (deubiquitination module subunit SGF73)
- GFA1 (glutamine--fructose-6-phosphate transaminase (isomerizing) GFA1)
- TMA46 (translation machinery-associated protein TMA46)
- RPL10 (60S ribosomal protein uL16 RPL10)
- GCN20 (putative AAA family ATPase GCN20)
- SUI1 (translation initiation factor eIF1)
- RPB2 (DNA-directed RNA polymerase II core subunit RPB2)
- TUB1 (alpha-tubulin TUB1)
- RPN10 (proteasome regulatory particle base subunit RPN10)
- GEA2 (Arf family guanine nucleotide exchange factor GEA2)
- ILS1 (isoleucine--tRNA ligase ILS1)
- OTU1 (ubiquitin-specific protease OTU1)
- PTK1 (putative serine/threonine protein kinase PTK1)
- REA1 (AAA family ATPase midasin)
- ECM29 (Ecm29p)
- RPS5 (40S ribosomal protein uS7 RPS5)
- GCN1 (Gcn1p)
- RVB2 (RuvB family ATP-dependent DNA helicase reptin)
- RPN1 (proteasome regulatory particle base subunit RPN1)
- SAM50 (SAM complex subunit SAM50)
- SBP1 (Sbp1p)
- CRM1 (exportin CRM1)
- EFT1 (elongation factor 2)
- GWT1 (glucosaminyl-phosphotidylinositol O-acyltransferase)
- RPN9 (proteasome regulatory particle lid subunit RPN9)

Gene list: DED81
